# MP_ABNORMAL_HAIR_FOLLICLE_INFUNDIBULUM_MORPHOLOGY

Organism: Mus musculus
Source: MSigDB 2026.2.Mm, Mammalian Phenotype Ontology

any structural anomaly of the most proximal part of the hair follicle relative to the epidermis, extending from the sebaceous duct to the epidermal surface

Members (5):
Hr, Acer1, Cd109, Zdhhc21, Tmprss6

Exact source: MP:0010682
